# Gitelman syndrome

Organism: Rattus norvegicus
Source: Alliance of Genome Resources disease annotations
Evidence codes: IEA electronic annotation

A renal tubular transport disease that is has material basis in mutations in genes that produce proteins involved in the kidneys' reabsorption of salt (sodium chloride or NaCl) from urine back into the bloodstream, thus impairing the kidneys' ability to reabsorb salt, leading to the loss of excess salt in the urine (salt wasting).

Associated genes (4):
- Clcnkb (chloride voltage-gated channel Kb): implicated via orthology, IEA based on CLCNKB (Hsa)
- Slc12a3 (solute carrier family 12 member 3): implicated via orthology, IEA based on SLC12A3 (Hsa), Slc12a3 (Mmu)
- Stk39 (serine threonine kinase 39): implicated via orthology, IEA based on Stk39 (Mmu)
- Wnk4 (WNK lysine deficient protein kinase 4): implicated via orthology, IEA based on Wnk4 (Mmu)

Identifier: DOID:0050450
Synonyms: familial hypokalemia hypomagnesemia; Gitelman's syndrome; GTLMNS; potassium and magnesium depletion; primary renotubular, hypokalemia-hypomagnesemia with hypocalciuria; SLC12A3-related condition
Parent terms: is a autosomal recessive disease; is a syndrome; is a renal tubular transport disease
